TP73 (tumor protein p73)
Homo sapiens, ChEA3 tissue library, cervix

Content: genes co-expressed with the factor in samples of this tissue

Co-expressed genes (300):
C2CD4B, CERS3, IGLV1-36, IGHV1-3, APLNR, BUB1B-PAK6, IGLV4-69, RP11-34P13.16, NOTCH3, VWA1, DSG3, SERPINB13, IGLV2-23, LLNLF-173C4.2, PIGR, ZBTB7C, LPA, PADI3, IGLV10-54, ZNF750, GIMAP1-GIMAP5, PGLYRP3, MAP3K6, NECTIN4, GRHL3,
TNFRSF4, PCP4L1, IGKV2-28, IGHV1-69, RHCG, CASZ1, IGHV1-24, IGHV5-51, LCN2, XAGE1A, S100A9, AC136616.2, MYO3A, H4C13, BASP1P1, TGM1, SLC10A6, IGLV7-43, SUSD4, PKP1, KRT16, CCR8, CRYBG2, SERPINB12, IGHV1-14,
ARHGEF10L, CRCT1, LLNLF-176F2.1, ADH7, PRSS22, H4C6, MOGAT2, CYP4Z1, ZFHX3, IGLV7-46, A2ML1, ADAD1P2, BPIFB2, IGHV3-35, TMPRSS11A, KRT15, STAB1, IGHV3-64, CALB2, TRAJ29, DTX2, PPEF2, KRT24, CLDN4, RP11-43D4.2,
H3C11, VANGL2, DTX2P1, FGFR3, IGHV3-72, GPR174, COL18A1, SOX21, IGHV3-23, IGHJ2P, IGHA2, SDC1, CD5, ADAM8, IGHV3OR15-7, CYP4X1, HSPG2, CDCA4P2, TTC22, NOTCH1, GAPDHP54, PTP4A3, TRBJ1-6, SALL3, MUC5AC,
ESAM, RP11-486B10.4, PLLP, IGHV3OR16-8, EDN2, RP11-569G9.7, PLEKHG5, IGHV3-63, ARHGAP27, RP11-231N9.1, TRBV9, ALPK3, CLCA2, ST14, HSPA7, IGHV3-49, NRSN1, IGHV3-15, ZAP70, FCGBP, TMPRSS4, STK40, TRAJ3, GPR15, TRBV19,
IGLV3-19, IGHV3-21, DUOX1, TOLLIP, SLC17A9, CSF3, SIT1, ZNF185, IGLV3-21, ARSH, NEXMIF, IGLC2, TRAJ7, IGHV4-34, RP11-120K18.3, C1QC, IGHG1, RP11-293F5.8, AC233755.2, PGLYRP4, IGHV4-28, FUT3, TRAJ19, RP11-1094M14.8, IGHV3-33,
DSC2, SFRP2, IGKV4-1, PML, RP11-427P5.2, KRT33A, ARHGAP23, TNFRSF18, KDM4B, IGLV5-45, CTSD, TDRD5, SLC6A1, RP5-1050K3.3, AMN, IFFO2, RP11-428I12.1, DMRTA2, LTB, SPRR2C, TRBJ1-5, TRBV20-1, ANO9, TIFAB, PLXNB3,
NFATC1, DUOXA1, IQCF2, SH3TC1, BHLHE22, EPHB3, IGHV3-20, SERPINB4, IGHV3-13, PLEKHM1, TRBV18, IGHV3-7, GPSM3, SERPINB3, ATP2A3, IGSF9, FAT2, TRBV24-1, IGHV2-5, IGHV4-55, IGHJ1, TMC8, ARID1A, AL513122.2, SOWAHB,
CD82, GRAP2, LIMD2, IGKV2-24, IGHV4-39, ALOX12B, IGHJ3, XIRP1, ADAMTS2, IGHV4-59, HMGN1P36, PPP1R16B, RELB, IGHV3-62, IGKV1-39, TCF3P1, SIGLEC1, TGM2, SHB, IGLV1-40, IGLV2-14, RP4-654C18.1, CD6, GBP6, IGHV3-74,
SLC26A9, C1QA, TRAV23DV6, RP3-509L4.3, RAPGEF5, IGKV3-15, TRAJ34, NECTIN1, NIBAN2, WDR91, PER1, SPOCK2, IGLV1-44, LMNA, ATP5MC2P3, HBA1, HIVEP3, IGHV3-66, ITPKC, TRBJ1-4, CIC, TNRC18, ABCA13, HAPLN3, PLEKHG7,
TRAJ9, ARHGAP4, TMPRSS2, HBA2, PKP3, PDZK1IP1, KISS1, IGKV1D-39, TRH, DYSF, BPIFA3, IGHJ3P, IGHV1-58, CTD-2193P3.1, IGHV1-46, PTX3, ENPP7P12, NLRC5, RAPGEFL1, IGLV9-49, AKR1E2, IGHV3-48, OR2I1, ADAMTS14, CD3E,
PITX1, IGLV3-25, KRT6B, IGLV2-18, KLHL21, ELOA3P, MED16, IGHV3-38, DSG4, HEYL, KRT31, EBF4, IGHV3-6, UBA7, CEACAM21, TGFB1, ITGA7, MMP11, IGHV1-18, SLCO6A1, AC022819.1, SOD3, GRHL1, PKD1P5, ZDHHC18
